Organism: Mus musculus
Source: Rat Genome Database disease ontology annotations
Evidence codes: IAGP association of genotype and phenotype; ISO sequence orthology

Genes annotated directly (3):
- Drp2 (dystrophin related protein 2): ISO from ClinVar PMID:25741868
- Gjb1 (gap junction protein, beta 1): IAGP from MouseDO; ISO from CTD; ISO from OMIM; 1 more
- Sbf1 (SET binding factor 1): ISO from ClinVar PMID:25741868

Disease: Charcot-Marie-Tooth disease X-linked dominant 1
A Charcot-Marie-Tooth disease X-linked that has material basis in hemizygous or heterozygous mutation in the GJB1 gene on chromosome Xq13.
Identifier: DOID:0110209
Synonyms: Charcot-Marie-Tooth Disease, X-Linked, 1; CHARCOT-MARIE-TOOTH-LIKE DISEASE; Charcot-Marie-Tooth Neuropathy, X-Linked, 1; Charcot-Marie-Tooth neuropathy X-linked dominant 1; Charcot-Marie-Tooth peroneal muscular atrophy, X-linked; CMT1X
Parent terms: is a Charcot-Marie-Tooth disease type X; is a X-linked dominant disease
